Phenotype: protein transport: delayed
Species: Saccharomyces cerevisiae S288C
Database: Saccharomyces Genome Database phenotype annotations
Description: Delivery of proteins to specific locations.

Genes whose perturbation gives this phenotype (3):
- CCZ1 (Ccz1p): null, classical genetics, severe delay in the conversion of the Golgi (p2) to the mature form (mCPY), resulting in p2 accumula PMID:11069774
- SEC3 (GTP-Rho binding exocyst subunit SEC3): conditional, classical genetics, elevated temperature (37°C), transport of CPY from the ER to the Golgi, and from the Golgi to the vacuole is delayed PMID:9247645
- YPT6 (Rab family GTPase YPT6): conditional, classical genetics, elevated temperature (37°C), reduced transport kinetics of CPY at 37 deg C; delayed maturation and partial missorting of Golgi-gl PMID:12401784; conditional, classical genetics, elevated temperature (37°C), reduced transport kinetics of CPY at 37 deg C; delayed maturation and partial missorting of the Golg PMID:12401784
